Organism: Homo sapiens
Source: Gene Ontology annotations
Aspect: biological process
Evidence codes: IEA electronic annotation; ISS sequence or structural similarity

Genes annotated directly (1):
- SPAG17 (sperm associated antigen 17): involved in, ISS; IEA

GO term: intramanchette transport
The movement of vesicles and protein complexes carried out by molecular motors, kinesins and dynein, along the microtubule tracks within the manchette and by myosin along actin filaments.
Identifier: GO:1990953
Parent terms: is a protein-containing complex localization; is a protein transport along microtubule; part of spermatid development
